Organism: Homo sapiens
Source: Enrichr library BioPlex 2017
Set type: proteins that physically interact with the named protein or belong to its complex
Resource: http://bioplex.hms.harvard.edu/

Genes (10):
- BCR (BCR activator of RhoGEF and GTPase)
- EIF3A (eukaryotic translation initiation factor 3 subunit A)
- EIF3B (eukaryotic translation initiation factor 3 subunit B)
- EIF3C (eukaryotic translation initiation factor 3 subunit C)
- EIF3E (eukaryotic translation initiation factor 3 subunit E)
- EIF3H (eukaryotic translation initiation factor 3 subunit H)
- LONP2 (lon peptidase 2, peroxisomal)
- MOCS3 (molybdenum cofactor synthesis 3)
- PPP1R10 (protein phosphatase 1 regulatory subunit 10)
- ZC3H4 (zinc finger CCCH-type containing 4)

Gene set: RSPH9
